lysophosphatidic acid phosphatase activity (GO:0052642)
Mus musculus, miEAA, GO Annotations indirect mature

microRNAs (6):
mmu-miR-124-3p, mmu-miR-3062-5p, mmu-miR-30e-5p, mmu-miR-692, mmu-miR-758-3p, mmu-miR-9-5p
